iron incorporation into metallo-sulfur cluster
Candida parapsilosis CDC317, Gene Ontology annotations

The incorporation of iron into a metallo-sulfur cluster.

Identifier: GO:0018283
Synonyms: iron incorporation into metallo-sulphur cluster
Parent terms: is a iron-sulfur cluster assembly; is a metal incorporation into metallo-sulfur cluster
Aspect: biological process
Evidence codes: IEA electronic annotation

Genes annotated directly (1):
- YFH1 (ferroxidase): acts upstream of or within, IEA
